# positive regulation of osteoclast differentiation (GO:0045672)

Organism: Mus musculus
Source: miEAA, GO Annotations indirect mature

microRNAs (127):
mmu-let-7b-5p, mmu-miR-100-5p, mmu-miR-105, mmu-miR-10a-3p, mmu-miR-10a-5p, mmu-miR-10b-5p, mmu-miR-1192, mmu-miR-1195, mmu-miR-1199-5p, mmu-miR-124-3p, mmu-miR-124-5p, mmu-miR-125a-5p, mmu-miR-125b-5p, mmu-miR-128-3p, mmu-miR-129-1-3p, mmu-miR-129-2-3p, mmu-miR-129-5p, mmu-miR-134-5p, mmu-miR-144-3p, mmu-miR-146a-3p, mmu-miR-146a-5p, mmu-miR-148a-3p, mmu-miR-148b-3p, mmu-miR-149-5p, mmu-miR-150-5p,
mmu-miR-152-3p, mmu-miR-155-5p, mmu-miR-15a-5p, mmu-miR-17-5p, mmu-miR-181a-5p, mmu-miR-1894-5p, mmu-miR-1896, mmu-miR-1941-3p, mmu-miR-1960, mmu-miR-1983, mmu-miR-19a-3p, mmu-miR-205-5p, mmu-miR-214-3p, mmu-miR-23a-3p, mmu-miR-27a-3p, mmu-miR-27a-5p, mmu-miR-27b-3p, mmu-miR-290a-5p, mmu-miR-291a-3p, mmu-miR-291a-5p, mmu-miR-291b-5p, mmu-miR-292a-5p, mmu-miR-294-3p, mmu-miR-295-3p, mmu-miR-296-3p,
mmu-miR-298-5p, mmu-miR-301b-3p, mmu-miR-302a-3p, mmu-miR-302b-3p, mmu-miR-302d-3p, mmu-miR-3064-5p, mmu-miR-3085-3p, mmu-miR-3086-3p, mmu-miR-3087-3p, mmu-miR-3089-5p, mmu-miR-3098-5p, mmu-miR-30a-5p, mmu-miR-30b-5p, mmu-miR-30c-5p, mmu-miR-30d-5p, mmu-miR-30e-5p, mmu-miR-3108-5p, mmu-miR-3110-5p, mmu-miR-324-3p, mmu-miR-329-3p, mmu-miR-33-5p, mmu-miR-339-5p, mmu-miR-340-5p, mmu-miR-344-3p, mmu-miR-344d-3p,
mmu-miR-344e-3p, mmu-miR-3470b, mmu-miR-3473c, mmu-miR-3473d, mmu-miR-34a-5p, mmu-miR-34b-5p, mmu-miR-351-5p, mmu-miR-362-3p, mmu-miR-369-3p, mmu-miR-374b-5p, mmu-miR-380-3p, mmu-miR-384-5p, mmu-miR-410-3p, mmu-miR-412-3p, mmu-miR-425-5p, mmu-miR-466d-5p, mmu-miR-466f-3p, mmu-miR-466i-5p, mmu-miR-466k, mmu-miR-466l-5p, mmu-miR-466m-3p, mmu-miR-466n-5p, mmu-miR-466o-3p, mmu-miR-466q, mmu-miR-467f,
mmu-miR-490-3p, mmu-miR-495-3p, mmu-miR-499-5p, mmu-miR-504-5p, mmu-miR-5125, mmu-miR-5127, mmu-miR-541-5p, mmu-miR-568, mmu-miR-665-3p, mmu-miR-669c-3p, mmu-miR-669d-5p, mmu-miR-669f-3p, mmu-miR-673-5p, mmu-miR-674-5p, mmu-miR-677-5p, mmu-miR-692, mmu-miR-703, mmu-miR-706, mmu-miR-709, mmu-miR-760-3p, mmu-miR-761, mmu-miR-7a-5p, mmu-miR-7b-5p, mmu-miR-883a-5p, mmu-miR-9-5p,
mmu-miR-99a-5p, mmu-miR-99b-5p
